# positive regulation of tooth mineralization

Organism: Homo sapiens
Source: Harmonizome dataset GO Biological Process Annotations 2023
Set type: biological process
Association: gene-biological process associations from curated gene annotations
Measurement: association by literature curation

Any process that activates or increases the frequency, rate or extent of tooth mineralization, the deposition of calcium salts in tooth structures. (Gene Ontology, GO_0070172)

Genes (8):
- AMELX (amelogenin X-linked)
- AMTN (amelotin)
- CFTR (CF transmembrane conductance regulator)
- ENAM (enamelin)
- ODAPH (odontogenesis associated phosphoprotein)
- SLC4A2 (solute carrier family 4 member 2)
- TFAP2A (transcription factor AP-2 alpha)
- WNT6 (Wnt family member 6)

Link: http://amigo.geneontology.org/amigo/term/GO_0070172
